Organism: Aspergillus nidulans FGSC A4
Source: Gene Ontology annotations
Aspect: molecular function
Evidence codes: IBA biological aspect of ancestor; IEA electronic annotation

Genes annotated directly (1):
- ANIA_00034: enables, IBA; IEA

GO term: glycerone kinase activity
Catalysis of the reaction: ATP + glycerone = ADP + glycerone phosphate + 2 H+.
Identifier: GO:0004371
Parent terms: is a kinase activity; is a phosphotransferase activity, alcohol group as acceptor
